Organism: Rattus norvegicus
Source: Rat Genome Database disease ontology annotations
Evidence codes: ISO sequence orthology

Genes annotated directly (1):
- Polr1a (RNA polymerase I subunit A): ISO from OMIM; ISO from ClinVar PMID:17576681

Disease: acrofacial dysostosis Cincinnati type
An acrofacial dysostosis characterized by a spectrum of mandibulofacial dysostosis phenotypes, such as cleft palate, micrognathia, malar flattening, microcephaly and, in some cases, extrafacial skeletal defects. It is that has material basis in heterozygous mutation in the POLR1A gene on chromosome 2p11.
Identifier: DOID:0060353
Synonyms: AFDCIN; Cincinnati type of acrofacial dysostosis
Parent terms: is a autosomal dominant disease; is a acrofacial dysostosis; is a Mandibulofacial Dysostosis
